# nk cells

Organism: Homo sapiens
Source: Enrichr library Tissue Protein Expression from Human Proteome Map
Set type: proteins with high abundance in a cell line or tissue by mass spectrometry
Resource: http://www.humanproteomemap.org/index.php

Genes (301):
ABCA10, ABCB5, ABCC9, ACP5, ACSBG2, ADAMTS6, ADRA2A, AMDHD2, ANKRD12, APH1B, APTX, ARHGAP33, ARHGEF9, ARMCX5-GPRASP2, ATAD2, ATP9B, BAZ2B, BCL3, BFSP1, BMI1, BOLA3, C12orf57, C14orf93, C19orf12, C19orf67,
CACHD1, CADPS2, CALB2, CAPN5, CBX6, CCDC149, CCDC154, CCK, CCNA2, CCNB1IP1, CCNL1, CD8B, CDH2, CDKAL1, CDKN2B, CDT1, CDYL2, CELF3, CEP57, CFAP157, CFAP53, CHCHD6, CLCNKA, CMSS1, CMTM1,
CNNM3, CNOT12, CNTN2, CNTN3, COG8, CRTC3, CSPG5, CTTNBP2NL, CWC25, DAB2IP, DENND2A, DEUP1, DGAT2, DLG5, DMRTA1, DNAAF11, DNAAF19, DNAAF4, DNLZ, DPH5, DYRK4, DZIP3, E4F1, EARS2, EMC6,
EOMES, ERG, ETV3L, EXOG, FABP12, FAM47C, FAM81A, FANCB, FBXO10, FCHSD2, FGD6, FIGLA, FIGNL2, FLYWCH1, FOXD4, FOXK2, FSD1L, FYRD1, GAS6, GGT6, GNL3L, GPRASP1, GPRASP2, GRAPL, GSDMA,
HAUS4, HAUS5, HLF, HMBOX1, HMGCS1, HROB, IFT140, INO80C, JMJD1C, JMJD7, JMJD7-PLA2G4B, KCNH4, KDM2B, KDSR, KIAA1614, KIF3B, KIR2DL3, KIR2DS1, KIR2DS4, KIR2DS5, KIRREL3, KRT82, LARGE2, LENG1, LHCGR,
LINS1, LMO4, LOC100653247, LRFN5, LRRC49, MAGEB16, MAGED4, MAGED4B, MALSU1, MCM8, MCMDC2, MCRS1, MCTP2, MED17, METTL6, MGAT5B, MN1, MORF4L2, MPLKIP, MRM3, MRPL10, MRPL55, MRPS21, MSL1, MTIF3,
MUS81, MYBPC3, MYF6, MYO6, NAA30, NACA2, NBPF4, NBPF6, NCOA6, NDEL1, NDOR1, NEUROG1, NFXL1, NISCH, NKIRAS2, NOM1, NPC1L1, NSD3, NTRK1, OCIAD2, OR13C8, OR5J2, P3H2, P3H4, PCDHA5,
PCDHGA9, PEDS1, PEX6, PHF12, PHF20, PKD2L1, PLEKHA6, PLPPR3, PMM1, POLR1F, POLR2K, POU3F2, PPP1R12B, PPP4R4, PPP5D1P, PPTC7, PRPF40B, PRR14L, PRR5L, PRSS56, PSMG4, RAB28, RAB39B, RAD17, RAD54L2,
RAPH1, RASAL2, RBAK, RBM45, RBP3, RBSN, REST, REV3L, RIC8B, RIDA, RNF25, RNPC3, ROS1, RP1L1, RPAP2, RPL22L1, RRH, RTKN, S100A14, S1PR5, SCG3, SCG5, SCGB2A2, SENP1, SGSM3,
SH2B1, SH2B3, SHANK1, SHANK2, SHROOM1, SIM1, SIT1, SKOR1, SLC12A3, SLC30A3, SLC39A14, SLC9B2, SLF2, SPAG11A, SPIB, SPMAP2, SPOUT1, SPRR2F, SREK1IP1, SRGAP1, STARD7, SVIP, SYNGR3, TAF5L, TBPL1,
TBX20, TENM4, TMA7, TMEM161B, TMEM229A, TMPRSS6, TNKS, TNNI3K, TOX, TOX2, TPSAB1, TPSB2, TRAF1, TRMT13, TUBGCP5, TXLNB, TXLNG, UGT1A10, UNC80, USP6, UTP14C, UTP23, UXT, VMAC, WARS2,
WDR73, WDR89, YJEFN3, ZBED3, ZBTB47, ZFPM1, ZHX1, ZHX2, ZNF154, ZNF17, ZNF221, ZNF222, ZNF223, ZNF230, ZNF354B, ZNF407, ZNF473, ZNF510, ZNF512B, ZNF549, ZNF605, ZNF652, ZNF668, ZNF687, ZNF711,
ZNF771
